# sinoatrial valve development

Organism: Canis lupus familiaris
Source: Gene Ontology annotations
Aspect: biological process
Evidence codes: IEA electronic annotation

The progression of the sinoatrial valve over time, from its formation to the mature structure.

Genes annotated directly (1):
- SHOX2 (SHOX homeobox 2): involved in, IEA

Identifier: GO:0003172
Synonyms: SA valve development
Parent terms: is a heart valve development
